Organism: Homo sapiens
Source: ChEA3 tissue library, lymphatic
Content: genes co-expressed with the factor in samples of this tissue

Co-expressed genes (300):
CBLN2, KISS1R, HEPACAM2, MSH4, CUX2, CCDC187, AQP4, DLX4, TAC3, RPH3A, PKIB, TFAP2B, RP11-666O2.4, BRAFP1, CDK5R2, INSM1, NHLH1, WDR88, RAX, ADAM11, ALG1L1P, AC021106.1, CNPY1, RCOR2, CCER2,
TDRD5, RP11-404F10.6, MTND3P22, AC009948.7, ASIC4, RP11-560B16.5, BEST2, ZIM2, DNAJB3P, AP000361.2, IRX2, RP1-4G17.5, SALL3, ATOH1, NEUROD4, SOD2P1, AL357140.1, CELF3, PANX3, MTCO3P43, RP11-656G20.1, CTC-575C13.4, MTND1P35, FAM166AP2, RP11-447H19.2,
REXO1L6P, AC104131.1, SGO1P1, MTND5P8, RP11-272P10.3, VN1R69P, YPEL5P3, UNCX, AKIRIN1P1, AL356806.3, SOX1, GRXCR1, CUL4AP1, RP11-321E2.7, RP11-20I20.1, RP3-481A17.1, C2orf69P3, SEZ6L, RP11-551G24.3, CRIPTOP2, DYNLL1P1, LUZP4, SAGE2P, AC136352.2, OR7C1,
UBE2V1P11, RP11-321E2.9, XPOTP1, RP11-321E2.8, ADAM24P, POU1F1, SHC1P1, OR4C13, C18orf63, RAC1P4, ZNF859P, AC004022.8, VTI1BP4, AK4P6, SPATA46, RP11-311D14.1, SHISAL2B, PSAPL1, MTCO1P21, HMGB1P46, POU4F2, OR4D9, KCNJ18, BARHL1, PCDHB18P,
AC092568.1, SPMAP2, CICP9, RP11-65E22.2, RP5-837M10.1, USH2A, THAP12P1, OSBPL9P2, KCTD9P3, CEACAMP11, RP11-160C18.2, RP11-568G20.2, RP11-25J3.2, PAICSP4, CBLL2, RP1-136J15.5, STK32A, RP11-552O4.2, RP11-713C19.2, RP11-211A18.2, KCND2, RP1-203P18.1, USH1G, GAPDHP24, ELAVL3,
CTC-441N14.4, RPL18AP15, CLK2P1, RP11-249L21.4, EZH2P1, FAM90A17, RP13-492C18.2, SLITRK1, ZMAT4, PTTG3P, RPS3AP39, ZNF479, ISL1, HNRNPH1P3, SLC31A1P1, SNRPD2P1, RP4-792G4.3, ZNF536, YWHAEP5, ACRV1, ACTL6B, EIF4BP2, KRT36, RBFOX1, SKA2P1,
BCRP7, KRT18P20, TCP10L3, DUX4L32, TMEM25, RP6-159A1.2, CD164L2, KCNMB3P1, PCDH8, CHRNA6, SYT8, PBOV1, RP11-234A1.1, AC016734.2, ESRRG, LRTM2, HMGN2P3, AC005477.1, ELOA3BP, SSX9P, ZNF214, SINHCAFP2, RP13-638C3.6, RP11-697H10.1, ZNF676,
RP11-301G23.1, MSI1, IGFBPL1, TTLL8, RP4-614C10.1, RP1-99E18.2, AC000095.9, SRPK3, NACA2, CEACAMP10, PRDX1P1, POLR3DP1, SEMA3E, DPP10, HMGB1P11, CHCHD2P6, ELAVL4, RGS8, TPI1P1, CHEK2P2, C12orf56, KLHL10, CYP2D8P, RPS3AP34, GRM8,
FDPSP2, RP11-529F4.1, TMEM253, SLC13A1, YWHAZP4, LDHAL6FP, MTATP6P26, NUP62CL, PSG6, SRRM3, ATRNL1, CYCSP48, NOTUM, PSG1, AC145141.1, BCO1, PCLO, LMOD2, PCNPP5, COL22A1, IGSF11, CRHR2, SLC8A2, AHCYP4, RP1-179P9.3,
ALLC, YBX1P1, HNRNPCP6, CFAP61, CHST9, RPS2P48, NANOGP1, ATF4P3, HTR1F, SLC47A2, FCN2, PSG9, KCNH7, MC2R, CDHR3, PHB1P5, SPHAR, AQP10, KIRREL2, DPY19L2P1, PTPRQ, RP11-475E11.9, ZNF215, PDIA2, RP11-240E2.2,
RP11-886H22.1, ATP2B3, RP11-101E3.5, DBF4P1, ATP8A2, NKAIN2, KCNQ2, CTB-16J4.1, SPDYE7P, FEM1A, REPS1, SCML2, CNTNAP5, POU5F1P4, RP11-79L9.2, NPM1P35, SERINC4, RPL7P11, TMEM240, NRXN1, GNB3, RRM2P3, KLF2P4, AC234582.1, TTL,
POU3F2, THSD7B, SHC3, TMEM215, AC104057.1, RP11-360O19.5, YWHAZP2, VWC2, ZPR1P1, SH3GL2, CELSR2, ACAN, CSRNP3, CAVIN4, DPPA4, RP11-369K16.1, CNKSR2, GALNT14, PCDHB12, TUBB8, MYO15A, CCNL1, SSXP10, KCNH6, RP11-488L18.1

Transcription factor: POU4F1 (POU class 4 homeobox 1)
